# positive regulation of excitatory synapse assembly

Organism: Danio rerio
Source: Gene Ontology annotations
Aspect: biological process
Evidence codes: IBA biological aspect of ancestor

Any process that activates or increases the frequency, rate or extent of excitatory synapse assembly.

Genes annotated directly (1):
- si:zfos-741a10.3 (si:zfos-741a10.3): involved in, IBA

Identifier: GO:1904891
Synonyms: positive regulation of excitatory synapse formation; up regulation of excitatory synapse assembly; up regulation of excitatory synapse formation; up-regulation of excitatory synapse assembly; up-regulation of excitatory synapse formation; upregulation of excitatory synapse assembly
Parent terms: is a positive regulation of synapse assembly; is a regulation of excitatory synapse assembly
Regulates: positively regulates excitatory synapse assembly
